Organism: Rattus norvegicus
Source: Gene Ontology annotations
Aspect: biological process
Evidence codes: IBA biological aspect of ancestor

Genes annotated directly (3):
- Pdik1l (PDLIM1 interacting kinase 1 like): involved in, IBA
- Pkmyt1 (protein kinase, membrane associated tyrosine/threonine 1): involved in, IBA
- Stk35 (serine/threonine kinase 35): involved in, IBA

GO term: negative regulation of G2/MI transition of meiotic cell cycle
Any signaling pathway that decreases or inhibits the activity of a cell cycle cyclin-dependent protein kinase to modulate the switch from G2 phase to MI phase of the meiotic cell cycle.
Identifier: GO:0110031
Parent terms: is a regulation of G2/MI transition of meiotic cell cycle; is a negative regulation of meiotic cell cycle phase transition; is a negative regulation of cell cycle G2/M phase transition
Regulates: negatively regulates G2/MI transition of meiotic cell cycle
